microRNA set: Giant cell tumor
Species: Homo sapiens
Database: miEAA, MNDR precursor

microRNAs (526):
hsa-let-7a-1, hsa-let-7a-2, hsa-let-7a-3, hsa-let-7b, hsa-let-7c, hsa-let-7d, hsa-let-7e, hsa-let-7f-1, hsa-let-7f-2, hsa-let-7g, hsa-let-7i, hsa-mir-1-1, hsa-mir-1-2, hsa-mir-100, hsa-mir-101-1, hsa-mir-101-2, hsa-mir-103a-1, hsa-mir-103a-2, hsa-mir-103b-1, hsa-mir-103b-2, hsa-mir-105-1, hsa-mir-105-2, hsa-mir-106a, hsa-mir-106b, hsa-mir-107,
hsa-mir-10a, hsa-mir-10b, hsa-mir-1179, hsa-mir-1181, hsa-mir-1183, hsa-mir-1202, hsa-mir-1207, hsa-mir-122, hsa-mir-1224, hsa-mir-1227, hsa-mir-1228, hsa-mir-1229, hsa-mir-1231, hsa-mir-1233-1, hsa-mir-1233-2, hsa-mir-1234, hsa-mir-124-1, hsa-mir-124-2, hsa-mir-124-3, hsa-mir-1245a, hsa-mir-1245b, hsa-mir-1246, hsa-mir-1249, hsa-mir-1256, hsa-mir-1258,
hsa-mir-125a, hsa-mir-125b-1, hsa-mir-125b-2, hsa-mir-126, hsa-mir-1260a, hsa-mir-1266, hsa-mir-127, hsa-mir-1271, hsa-mir-1273c, hsa-mir-1275, hsa-mir-128-1, hsa-mir-128-2, hsa-mir-1285-1, hsa-mir-1285-2, hsa-mir-1286, hsa-mir-129-1, hsa-mir-129-2, hsa-mir-1290, hsa-mir-1293, hsa-mir-1296, hsa-mir-1297, hsa-mir-1299, hsa-mir-1301, hsa-mir-1302-1, hsa-mir-1302-2,
hsa-mir-1302-3, hsa-mir-1302-4, hsa-mir-1302-5, hsa-mir-1302-6, hsa-mir-1302-7, hsa-mir-1302-8, hsa-mir-1303, hsa-mir-1305, hsa-mir-130a, hsa-mir-130b, hsa-mir-132, hsa-mir-1322, hsa-mir-1323, hsa-mir-133a-1, hsa-mir-133a-2, hsa-mir-133b, hsa-mir-134, hsa-mir-135a-1, hsa-mir-135a-2, hsa-mir-135b, hsa-mir-136, hsa-mir-138-1, hsa-mir-138-2, hsa-mir-139, hsa-mir-140,
hsa-mir-141, hsa-mir-142, hsa-mir-143, hsa-mir-144, hsa-mir-145, hsa-mir-1469, hsa-mir-146a, hsa-mir-146b, hsa-mir-1471, hsa-mir-147a, hsa-mir-147b, hsa-mir-148a, hsa-mir-148b, hsa-mir-149, hsa-mir-150, hsa-mir-151a, hsa-mir-151b, hsa-mir-152, hsa-mir-153-1, hsa-mir-153-2, hsa-mir-154, hsa-mir-155, hsa-mir-15a, hsa-mir-15b, hsa-mir-16-1,
hsa-mir-16-2, hsa-mir-17, hsa-mir-181a-1, hsa-mir-181a-2, hsa-mir-181b-1, hsa-mir-181b-2, hsa-mir-181c, hsa-mir-181d, hsa-mir-182, hsa-mir-1827, hsa-mir-183, hsa-mir-185, hsa-mir-186, hsa-mir-187, hsa-mir-188, hsa-mir-18a, hsa-mir-18b, hsa-mir-1909, hsa-mir-190a, hsa-mir-190b, hsa-mir-191, hsa-mir-1915, hsa-mir-192, hsa-mir-193a, hsa-mir-193b,
hsa-mir-194-1, hsa-mir-194-2, hsa-mir-195, hsa-mir-196a-1, hsa-mir-196a-2, hsa-mir-196b, hsa-mir-197, hsa-mir-198, hsa-mir-199a-1, hsa-mir-199a-2, hsa-mir-199b, hsa-mir-19a, hsa-mir-19b-1, hsa-mir-19b-2, hsa-mir-200a, hsa-mir-200b, hsa-mir-200c, hsa-mir-202, hsa-mir-204, hsa-mir-205, hsa-mir-208a, hsa-mir-208b, hsa-mir-20a, hsa-mir-20b, hsa-mir-21,
hsa-mir-210, hsa-mir-211, hsa-mir-2110, hsa-mir-212, hsa-mir-214, hsa-mir-215, hsa-mir-216a, hsa-mir-216b, hsa-mir-217, hsa-mir-218-1, hsa-mir-218-2, hsa-mir-22, hsa-mir-221, hsa-mir-222, hsa-mir-223, hsa-mir-224, hsa-mir-2355, hsa-mir-23a, hsa-mir-23b, hsa-mir-24-1, hsa-mir-24-2, hsa-mir-25, hsa-mir-26a-1, hsa-mir-26a-2, hsa-mir-26b,
hsa-mir-27a, hsa-mir-27b, hsa-mir-28, hsa-mir-2861, hsa-mir-296, hsa-mir-297, hsa-mir-298, hsa-mir-299, hsa-mir-29a, hsa-mir-29b-1, hsa-mir-29b-2, hsa-mir-29c, hsa-mir-300, hsa-mir-301a, hsa-mir-301b, hsa-mir-302a, hsa-mir-302b, hsa-mir-302c, hsa-mir-302d, hsa-mir-302e, hsa-mir-302f, hsa-mir-30a, hsa-mir-30b, hsa-mir-30c-1, hsa-mir-30c-2,
hsa-mir-30d, hsa-mir-30e, hsa-mir-31, hsa-mir-3130-1, hsa-mir-3130-2, hsa-mir-3148, hsa-mir-3151, hsa-mir-3163, hsa-mir-3179-1, hsa-mir-3179-2, hsa-mir-3179-3, hsa-mir-3186, hsa-mir-3196, hsa-mir-32, hsa-mir-320a, hsa-mir-320b-1, hsa-mir-320b-2, hsa-mir-320c-1, hsa-mir-320c-2, hsa-mir-320d-1, hsa-mir-320d-2, hsa-mir-320e, hsa-mir-323a, hsa-mir-323b, hsa-mir-324,
hsa-mir-325, hsa-mir-326, hsa-mir-328, hsa-mir-329-1, hsa-mir-329-2, hsa-mir-330, hsa-mir-331, hsa-mir-335, hsa-mir-337, hsa-mir-338, hsa-mir-339, hsa-mir-33a, hsa-mir-33b, hsa-mir-340, hsa-mir-342, hsa-mir-345, hsa-mir-346, hsa-mir-34a, hsa-mir-34b, hsa-mir-34c, hsa-mir-361, hsa-mir-362, hsa-mir-363, hsa-mir-365a, hsa-mir-365b,
hsa-mir-367, hsa-mir-369, hsa-mir-370, hsa-mir-371a, hsa-mir-372, hsa-mir-373, hsa-mir-374a, hsa-mir-374b, hsa-mir-375, hsa-mir-376a-1, hsa-mir-376a-2, hsa-mir-376b, hsa-mir-376c, hsa-mir-377, hsa-mir-378a, hsa-mir-378b, hsa-mir-378c, hsa-mir-378d-1, hsa-mir-378d-2, hsa-mir-378e, hsa-mir-378f, hsa-mir-378g, hsa-mir-378h, hsa-mir-378i, hsa-mir-379,
hsa-mir-381, hsa-mir-382, hsa-mir-383, hsa-mir-384, hsa-mir-3940, hsa-mir-409, hsa-mir-410, hsa-mir-411, hsa-mir-421, hsa-mir-422a, hsa-mir-423, hsa-mir-424, hsa-mir-425, hsa-mir-4257, hsa-mir-429, hsa-mir-4306, hsa-mir-431, hsa-mir-432, hsa-mir-433, hsa-mir-448, hsa-mir-449a, hsa-mir-449b, hsa-mir-449c, hsa-mir-450a-1, hsa-mir-450a-2,
hsa-mir-450b, hsa-mir-451a, hsa-mir-451b, hsa-mir-452, hsa-mir-454, hsa-mir-455, hsa-mir-483, hsa-mir-484, hsa-mir-485, hsa-mir-487a, hsa-mir-487b, hsa-mir-488, hsa-mir-489, hsa-mir-490, hsa-mir-491, hsa-mir-492, hsa-mir-493, hsa-mir-494, hsa-mir-495, hsa-mir-497, hsa-mir-498, hsa-mir-499a, hsa-mir-499b, hsa-mir-500a, hsa-mir-500b,
hsa-mir-501, hsa-mir-502, hsa-mir-503, hsa-mir-504, hsa-mir-505, hsa-mir-506, hsa-mir-507, hsa-mir-508, hsa-mir-509-1, hsa-mir-509-2, hsa-mir-509-3, hsa-mir-510, hsa-mir-512-1, hsa-mir-512-2, hsa-mir-513a-1, hsa-mir-513a-2, hsa-mir-513b, hsa-mir-513c, hsa-mir-514a-1, hsa-mir-514a-2, hsa-mir-514a-3, hsa-mir-515-1, hsa-mir-515-2, hsa-mir-516a-1, hsa-mir-516a-2,
hsa-mir-516b-1, hsa-mir-516b-2, hsa-mir-517a, hsa-mir-517c, hsa-mir-518a-1, hsa-mir-518a-2, hsa-mir-518b, hsa-mir-518c, hsa-mir-518e, hsa-mir-518f, hsa-mir-519a-1, hsa-mir-519a-2, hsa-mir-519b, hsa-mir-519c, hsa-mir-519d, hsa-mir-519e, hsa-mir-520a, hsa-mir-520b, hsa-mir-520c, hsa-mir-520d, hsa-mir-520e, hsa-mir-520f, hsa-mir-520g, hsa-mir-520h, hsa-mir-521-1,
hsa-mir-521-2, hsa-mir-522, hsa-mir-523, hsa-mir-524, hsa-mir-525, hsa-mir-526a-1, hsa-mir-526a-2, hsa-mir-526b, hsa-mir-527, hsa-mir-532, hsa-mir-539, hsa-mir-542, hsa-mir-544a, hsa-mir-544b, hsa-mir-548a-1, hsa-mir-548a-2, hsa-mir-548a-3, hsa-mir-548b, hsa-mir-548c, hsa-mir-548d-1, hsa-mir-548d-2, hsa-mir-550a-1, hsa-mir-550a-2, hsa-mir-550a-3, hsa-mir-550b-1,
hsa-mir-550b-2, hsa-mir-551a, hsa-mir-552, hsa-mir-557, hsa-mir-561, hsa-mir-564, hsa-mir-567, hsa-mir-569, hsa-mir-570, hsa-mir-571, hsa-mir-572, hsa-mir-574, hsa-mir-575, hsa-mir-577, hsa-mir-583, hsa-mir-584, hsa-mir-590, hsa-mir-591, hsa-mir-592, hsa-mir-593, hsa-mir-595, hsa-mir-596, hsa-mir-598, hsa-mir-599, hsa-mir-601,
hsa-mir-602, hsa-mir-603, hsa-mir-605, hsa-mir-608, hsa-mir-610, hsa-mir-612, hsa-mir-614, hsa-mir-615, hsa-mir-616, hsa-mir-617, hsa-mir-621, hsa-mir-622, hsa-mir-624, hsa-mir-625, hsa-mir-628, hsa-mir-629, hsa-mir-630, hsa-mir-632, hsa-mir-633, hsa-mir-636, hsa-mir-637, hsa-mir-638, hsa-mir-640, hsa-mir-642a, hsa-mir-642b,
hsa-mir-646, hsa-mir-647, hsa-mir-648, hsa-mir-650, hsa-mir-652, hsa-mir-655, hsa-mir-657, hsa-mir-658, hsa-mir-659, hsa-mir-660, hsa-mir-661, hsa-mir-663a, hsa-mir-663b, hsa-mir-668, hsa-mir-671, hsa-mir-675, hsa-mir-7-1, hsa-mir-7-2, hsa-mir-7-3, hsa-mir-708, hsa-mir-711, hsa-mir-718, hsa-mir-744, hsa-mir-758, hsa-mir-760,
hsa-mir-765, hsa-mir-766, hsa-mir-767, hsa-mir-873, hsa-mir-874, hsa-mir-885, hsa-mir-9-1, hsa-mir-9-2, hsa-mir-9-3, hsa-mir-922, hsa-mir-92a-1, hsa-mir-92a-2, hsa-mir-92b, hsa-mir-93, hsa-mir-933, hsa-mir-938, hsa-mir-941-1, hsa-mir-941-3, hsa-mir-941-4, hsa-mir-942, hsa-mir-944, hsa-mir-95, hsa-mir-96, hsa-mir-98, hsa-mir-99a,
hsa-mir-99b
